epithelial cell line
Homo sapiens, TISSUES (Jensen lab), knowledge channel; confidence from 1 to 5

Identifier: BTO:0001120
Child terms with annotated genes: carcinoma cell line (23)
Aspect: BrendaTissueOBO

Genes annotated directly: confidence 4, UniProtKB-RC (23):
BRI3, CBLC, CD47, CNPY2, EMCN, ENTPD4, LGALS3, MUC17, NAA15, PLAAT4, PPHLN1, PQBP1, PRSS1, RAMAC, RARRES2, RIPK2, RRP7A, TACC1, TMCO1, TP53, TSHR, UBE2E3, VMA12
